Set: Ceroid lipofuscinosis neuronal 8
Species: Homo sapiens
Database: Enrichr library Rare Diseases AutoRIF ARCHS4 Predictions
Set type: genes associated with a disease
Resource: https://amp.pharm.mssm.edu/geneshot/

Genes (200):
MGAT1, GAS7, STAT6, TLN1, PRKCD, PPP1R12C, ARAP1, TOLLIP, TYROBP, KIAA0930, RAB7B, CTSB, SLC66A2, NPL, LAPTM5, C1QA, ATP6V1B2, ITGAM, ANAPC2, CREG1, C5AR1, CTSA, TNIP1, TNFSF13, NRROS,
ACP5, HLA-A, SUN2, SH3BP1, ZNF710, MAP3K11, ARHGEF2, ABR, RPS6KA1, PILRA, ATP6AP1, RHOG, EHD1, SLC38A10, WDR81, LILRB2, CSF1R, IQSEC1, EMILIN2, RIN3, TICAM1, CCR1, IFNGR2, HEXB, RAB5C,
STAB1, STK40, RELT, LGMN, FTL, CYBA, ELL, SIGLEC9, SPI1, TFE3, SQOR, RELB, APOBR, TMBIM1, TRAPPC14, TCIRG1, UNC93B1, TRPM2, CD163, GRN, ITGAX, WBP2, ABHD12, BCL3, NAGLU,
USF2, RAB20, TWF2, FURIN, CYP27A1, SLC15A3, C1QC, NINJ1, RAPGEF1, GMIP, SRC, AP5B1, GNAI2, CTSS, MAPKAPK2, VASP, MYO9B, RXRA, ATXN7L3, ARRB2, ANXA11, DENND4B, GRINA, GRK2, CAMTA2,
PPM1M, CCR5, NFKB2, SIRPA, PACSIN2, ACP2, CLCN7, GNS, SBNO2, APH1A, PPP6R1, SIGLEC1, TBXAS1, CD68, AP1B1, OGFR, TPCN1, ITPK1, FCGRT, RAB35, IKBKG, PLEKHO2, AP5Z1, KLF16, TGOLN2,
GM2A, PPP1R9B, ELF4, HCK, LGALS9, FMNL1, ADA2, PLEKHM2, NCKAP1L, PIK3R5, AMPD3, PTK2B, OAZ1, EHBP1L1, SDF4, PLD3, NFKBIE, TMEM127, TPP1, CAPG, CHMP4B, AMDHD2, GAA, ISY1-RAB43, CD14,
NUCB1, CTSD, ARHGEF11, DGKZ, IFI30, TYK2, LAMP1, TGFB1, KLF13, CH507-9B2.1, ATP6V0C, SLC8B1, ARL8A, CYBB, STX11, GRB2, DNM2, TOM1, IRF5, GNB2, CLPTM1, CTSZ, OSCAR, NCF2, PSAP,
FERMT3, THEMIS2, CD4, VAC14, MINK1, TNFRSF1B, CHST11, STXBP2, LILRB4, HK3, DPP7, CEBPB, ABCD1, TNFRSF14, EFHD2, GAK, MAN2B1, NAPA, TYMP, CAPZB, RNH1, KCNAB2, SLC43A2, PNPLA6, TLR2
